familial multiple meningioma
Homo sapiens, GenCC gene-disease validity submissions

Identifier: MONDO:0016995

Genes (2):
- SMARCB1 (SWI/SNF related BAF chromatin remodeling complex subunit B1): supportive (autosomal dominant, Orphanet) PMID:20930055
- SMARCE1 (SWI/SNF related BAF chromatin remodeling complex subunit E1): supportive (autosomal dominant, Orphanet) PMID:23377182
